negative regulation of Golgi to plasma membrane protein transport
Schizosaccharomyces pombe, Gene Ontology annotations

Any process that stops, prevents, or reduces the frequency, rate or extent of the transport of proteins from the Golgi to the plasma membrane.

Identifier: GO:0042997
Synonyms: down regulation of Golgi to plasma membrane protein transport; down-regulation of Golgi to plasma membrane protein transport; downregulation of Golgi to plasma membrane protein transport
Parent terms: is a regulation of Golgi to plasma membrane protein transport; is a negative regulation of protein transport; is a negative regulation of protein localization to plasma membrane
Regulates: negatively regulates Golgi to plasma membrane protein transport
Aspect: biological process
Evidence codes: IMP mutant phenotype

Genes annotated directly (1):
- pub1 (HECT-type ubiquitin-protein ligase E3 Pub1): involved in, IMP PMID:22194353
